Organism: Homo sapiens
Source: Enrichr library BioPlex 2017
Set type: proteins that physically interact with the named protein or belong to its complex
Resource: http://bioplex.hms.harvard.edu/

Genes (40):
ARMCX3, ATP2B3, ATP9A, CA14, CCDC59, CD70, DAAM1, DHRS13, DNAJC19, EXOG, FBL, GNL2, GYPB, LNPK, MAN1B1, MCL1, MICU1, MICU2, MISO1, MRPL34, MRPL35, MUL1, NOL9, PACC1, PAM16,
PNKD, POMGNT1, PTGES2, RPL13, SIGLECL1, SLC25A17, SLC27A2, SMIM8, STEAP3, TMEM186, TNFSF13B, TVP23C, TYW1B, VSIG1, ZFPL1

Gene set: RANBP6
